Cell type: Erythroblasts, Placentas
Species: Mus musculus
Database: singleCellBase
Papers: A single-cell survey of the Human first-trimester placenta and decidua
Tissue: Placentas

Markers, PMID 30402542 (1):
- Top2a (topoisomerase (DNA) II alpha)
